Organism: Homo sapiens
Source: ChEA3 tissue library, cervix
Content: genes co-expressed with the factor in samples of this tissue

Co-expressed genes (300):
DDX60L, ELF1, SAMD9L, IFI16, IRF9, PARP9, MORC3, BLZF1, IFIT3, GBP3, TNFAIP3, MAP3K7CL, ABI1, INHBA, STK17B, CMPK2, IFIH1, CLDND1, PLSCR1, KLF6, CXCL2, ATP6V1D, STX7, TDRD7, UBE2L6,
OAS2, IFIT2, IFI44, YPEL5, DUSP10, MB21D2, SAMD9, IFIT5, CAPZA2, RAP2B, PMAIP1, DSE, SQOR, STAM2, NOCT, ZNF93, DDX60, BCAP29, IL1A, CXCL3, STAT1, MX2, ERAP2, MAST4, KCNJ15,
SIRPA, MX1, LAMP2, CHMP2B, FBXL5, CXCL11, BACH1, NFKBIA, SLFN5, RAB8B, ZNF697, RIGI, NRIP3, IFIT1, PPP2R3C, LACC1, RBPJ, DCUN1D1, TBC1D23, STX12, CHURC1, DNAJB6, SKAP2, VPS4B, ARLN,
CMTM6, DTX3L, CHMP5, TNFSF10, RRAGC, TOR1AIP1, TMEM154, SEPTIN7, N4BP1, ARPC5, TRIM22, MRPS33, SNX6, SEC62, STAMBP, SERPINA6, IFI44L, SP110, MYL6, ELOVL7, FYTTD1, PPIL4, SNAP23, CXCL1, CD274,
CYLD, TMEM50A, LPCAT2, HECA, OPTN, LGALS8, BIRC3, MTMR6, MYL12A, GPBP1, SUMO1, NUMB, TRIM38, OASL, AKT3, WBP4, UFM1, CPQ, NIPSNAP3A, CEP85L, OSBPL8, SHOC2, MAML2, STARD3NL, UBE2D1,
HERC6, PHF11, TMEM244, TRIM34, CGRRF1, MYD88, CHMP3, IL7R, PARP11, LRP12, HERC5, ARFGAP3, PDCD1LG2, PTPN12, CCDC186, UBE2W, ARPC3, WTAP, SMIM3, FNIP2, RNF144B, ETV6, DHRS7, IFNAR1, GADD45A,
SYPL1, ZP4, PDCD10, SNRPB2, SAMHD1, CXCL8, TLE4, UBE2D3, LMBRD1, GNG10, ATP6V1G1, CWC22, EIF5A2, HDAC9, GALC, EAPP, LPAR6, JKAMP, CLTRN, MARCHF7, BIRC2, PTGS2, TUT7, ABRACL, GNA13,
RPS17P11, BTBD10, DYNC1I2, RAB2A, JAK2, TMCC3, THEMIS2, ANKRD12, PPP1R15A, RALB, TTC39B, GLIPR2, LAMTOR3, SERPINB8, SELENOT, NEDD4L, SENP7, GLIPR1, NHSL2, VPS26A, NDUFB5, CRIPT, SNAI2, SDCBP, ARSK,
TAOK3, RIN2, IFNGR1, MYEF2, PEX2, NRBF2, RP2, SUMO2, CDC26, CH25H, VPS41, CWF19L2, ARL13B, XRN2, MAP4K4, KRABD5, DAPP1, SLC25A30, ARL14, ETV3, NMI, TCEAL8, SYK, STAP2, ZNF43,
IFNL1, PBDC1, QTMAN, BPGM, CDK7, TMOD3, CYB5A, SDCCAG8, IFNB1, DUSP6, TAF13, TXNL1, UBE2N, FRMD4B, SPOP, ZNF654, RNF13, IRF2, NTNG1, DYNLT1, PNPLA8, SSH1, CSF2, ZNF91, NAMPT,
VPS29, CSTA, PDCL, PRDM8, TAX1BP1, COQ10B, CYP2J2, SRP54, MAFB, SDC4, ARHGAP25, MARCKS, CIRSR, CA2, NBN, DNAJB14, ANAPC13, RAMAC, FLI1, LDAF1, RNF152, GBP2, KLHL28, BATF2, RBM7,
CASP1, PAK3, SCP2, PDPN, MYL12B, HSH2D, ZNF568, SCFD1, IRAK4, SLC31A2, ANXA5, ARPC2, IFT74, ST8SIA4, ZNF626, FYB1, AP1S2, CASP4, MAP3K13, TMEM50B, SGK3, CD40, RPL29P19, TANK, IFNL2

Transcription factor: SP100 (SP100 nuclear body protein)
